Charcot-Marie-Tooth disease type 4B3
Mus musculus, Alliance of Genome Resources disease annotations

A Charcot-Marie-Tooth disease type 4 that has material basis in homozygous or compound heterozygous mutation in the SBF1 gene on chromosome 22q.

Identifier: DOID:0110194
Synonyms: Charcot-Marie-Tooth disease, demyelinating, type 4B3; CMT4B3; SBF1-RELATED CONDITION
Parent terms: is a Charcot-Marie-Tooth disease type 4; is a autosomal recessive disease
Evidence codes: IEA electronic annotation; TAS traceable author statement

Associated genes (1):
- Sbf1 (SET binding factor 1): implicated via orthology, IEA based on SBF1 (Hsa), sbf1 (Dre) | implicated, TAS (Sbf1<em1Frobi>) PMID:34718573
